Transcription factor: ILF3 (interleukin enhancer binding factor 3)
Species: Homo sapiens
Database: TransmiR v3, literature

Repressed microRNAs (3):
- hsa-mir-582: HeLa, ChIP; PMID 35120969
- hsa-mir-590: feedback loop; PMID 27735951
- hsa-mir-7-1: feedback loop; PMID 27519414
